GO0051437 positive regulation of ubiquitin protein ligase activity involved in mitotic cell cycle
Homo sapiens, miEAA, miRWalk GO mature

microRNAs (114):
hsa-miR-106b-5p, hsa-miR-148b-5p, hsa-miR-30a-5p, hsa-miR-1287-5p, hsa-miR-151a-3p, hsa-miR-192-5p, hsa-miR-26b-5p, hsa-miR-23a-3p, hsa-miR-340-5p, hsa-miR-16-5p, hsa-miR-26b-3p, hsa-miR-186-5p, hsa-miR-181b-5p, hsa-miR-615-3p, hsa-miR-423-5p, hsa-miR-744-5p, hsa-miR-17-5p, hsa-miR-132-3p, hsa-miR-200a-3p, hsa-miR-19b-3p, hsa-miR-324-5p, hsa-miR-98-5p, hsa-miR-221-3p, hsa-miR-940, hsa-miR-484,
hsa-miR-766-3p, hsa-miR-425-5p, hsa-miR-361-5p, hsa-miR-155-5p, hsa-miR-769-3p, hsa-miR-185-5p, hsa-miR-29c-3p, hsa-miR-92a-3p, hsa-miR-941, hsa-miR-193b-3p, hsa-let-7b-5p, hsa-miR-31-5p, hsa-miR-124-3p, hsa-miR-222-3p, hsa-miR-590-3p, hsa-miR-18a-5p, hsa-miR-331-3p, hsa-miR-27b-3p, hsa-miR-324-3p, hsa-miR-15a-5p, hsa-miR-378a-5p, hsa-miR-122-5p, hsa-miR-7-5p, hsa-miR-30c-5p, hsa-miR-100-5p,
hsa-miR-30e-5p, hsa-miR-130b-3p, hsa-miR-320a-3p, hsa-miR-151a-5p, hsa-miR-20a-5p, hsa-miR-663a, hsa-miR-1301-3p, hsa-miR-760, hsa-miR-32-5p, hsa-miR-769-5p, hsa-miR-18a-3p, hsa-miR-1-3p, hsa-miR-24-3p, hsa-miR-342-5p, hsa-miR-1236-3p, hsa-miR-1227-3p, hsa-miR-296-3p, hsa-miR-346, hsa-miR-128-3p, hsa-miR-92a-1-5p, hsa-miR-99a-5p, hsa-miR-1180-3p, hsa-miR-215-5p, hsa-miR-1226-3p, hsa-miR-877-3p,
hsa-miR-378a-3p, hsa-miR-320b, hsa-miR-92b-3p, hsa-miR-671-5p, hsa-miR-142-3p, hsa-miR-1303, hsa-miR-375-3p, hsa-miR-93-5p, hsa-miR-10a-5p, hsa-miR-183-5p, hsa-miR-148a-3p, hsa-miR-219a-5p, hsa-miR-15b-5p, hsa-miR-93-3p, hsa-let-7a-5p, hsa-miR-191-5p, hsa-miR-27a-3p, hsa-miR-107, hsa-miR-25-3p, hsa-miR-877-5p, hsa-miR-125b-5p, hsa-miR-149-5p, hsa-miR-196a-5p, hsa-miR-214-3p, hsa-miR-874-3p,
hsa-miR-140-3p, hsa-miR-34a-5p, hsa-let-7c-5p, hsa-miR-421, hsa-miR-423-3p, hsa-miR-10b-5p, hsa-miR-23b-3p, hsa-miR-212-3p, hsa-miR-26a-5p, hsa-miR-1229-3p, hsa-miR-188-5p, hsa-miR-185-3p, hsa-let-7e-5p, hsa-miR-30b-5p
